Organism: Homo sapiens
Source: Human Phenotype Ontology gene annotations

Genes with this phenotype in their diseases (4):
- ALG12 (ALG12 alpha-1,6-mannosyltransferase): ALG12-CDG (ORPHA:79324, frequent)
- ALG6 (ALG6 alpha-1,3-glucosyltransferase): ALG6-CDG (ORPHA:79320, occasional)
- MPI (mannose phosphate isomerase): MPI-CDG (ORPHA:79319, very frequent)
- SERPINC1 (serpin family C member 1): Hereditary thrombophilia due to congenital antithrombin deficiency (ORPHA:82, very frequent)

Phenotype: Reduced antithrombin antigen
Reduced antithrombin antigen. A reduced level of antithrombin may lead to an increased risk of thrombus formation.
Identifier: HP:0040246
Parent terms: is a Abnormality of the common coagulation pathway
